Organism: Homo sapiens
Source: miEAA, NPInter mature

microRNAs (12):
hsa-miR-613, hsa-miR-4262, hsa-miR-488-3p, hsa-miR-129-5p, hsa-miR-216a-3p, hsa-miR-502-5p, hsa-miR-181b-3p, hsa-miR-33b-3p, hsa-miR-9-5p, hsa-miR-33a-3p, hsa-miR-501-3p, hsa-miR-409-5p

microRNA set: NONHSAG012954
